nephrolithiasis
Homo sapiens, Harmonizome dataset GeneRIF Biological Term Annotations

Formation of stones in the KIDNEY. (Experimental Factor Ontology, EFO_0004253)

Set type: biological term
Association: gene-biological term associations from literature-supported statements describing functions of genes
Measurement: association by literature curation

Genes (18):
AGT, AHSG, ATP6V1B1, CALCR, CASR, CDH1, CLCN5, FGF23, IL1B, LCN2, MTNR1A, ORAI1, SLC26A6, SLC2A9, SLC3A1, SPP1, TFF1, VDR
